Organism: Arabidopsis thaliana
Source: AGRIS AtRegNet (part 1 of 2)

DAP-seq targets, PMID 27203113 (3729):
AT5G41760, AT4G29600, AT4G15670, AT3G24670, AT5G12420, RAP2.1, PAI2, AT5G61470, ATYKT62, SHY2, AT5G25045, AT1G12938, AT5G24220, AT2G45540, AT1G27752, AT3G22410, AT5G64552, HSL2, PSBO2, AT3G22970, SEC61 BETA, COPT2, AT1G25400, CYP710A1, AT2G36210,
AT1G63770, CHAT, SWEET10, AT5G55132, CLE26, AGP9, PPOX, CUE1, AT2G36355, ATS1, ACT8, HB53, AT1G22660, AT5G59210, AT3G20220, GAD, MAX2, AT2G31345, AT5G19257, LTP5, AT2G23160, AT3G12830, DDB2, PEN3, SUVH6,
TRM17, AT5G18640, AT5G12920, HXK1, AT5G47070, AT1G64450, IP5PII, AT5G49465, SPDS3, EMB2762, AT5G62460, AT1G27900, J2, THAS1, AT1G46840, AT1G62490, AT1G70780, AT5G56670, PIN7, PAS1, AT5G28667, MSL5, SAP, G6PD6, AT2G06715,
AT3G20380, NAC103, AT5G14011, AT4G15930, AT1G09520, AT4G04440, AT1G16515, AT3G21295, AT5G62820, CAD1, AT5G56190, ATG8D, CDS5, TIR1, GCN2, AT3G58030, CYP78A8, CLE27, iqd33, BGLU27, AT3G04010, CCT, AT2G36410, AT1G54520, CTL2,
BKI1, KRP6, WNK1, PRK6, SEOR1, CHLM, SD3, AT2G33890, AT1G05675, AT3G18530, AT1G62333, CP1, AT2G35945, TBL10, OZF1, MIM, MYB58, AT1G77525, AT2G12500, AT2G40500, AT2G36090, AT3G55550, PSAF, CCB3, EDA6,
AT1G76830, MYB108, AT4G29610, AT4G23760, AT3G22072, AT5G66010, AT4G09530, UBP5, AT1G65170, CYCB3;1, ASG7, AT2G32179, PORA, AT1G63010, RR16, GER2, AT1G21340, NUDT7, AT3G43060, ROPGEF7, RWA1, AT2G41231, VSR2, PI-4KBETA1, AT1G26470,
ABCB7, AT1G78250, XRCC2, CAMBP25, AT1G25300, TPS10, AT1G02960, AT5G44600, MIF3, AT5G61890, AT4G35240, AT5G48650, CPN10, AT4G37950, AT3G61820, AT1G65560, AT2G04080, IPT1, AT3G29680, AT1G71200, AT3G50810, TUF, ATHM3, RFNR1, AT5G51410,
AT3G51410, BGAL4, LAC17, ATCOAE, AT3G60680, AT4G31430, ARF11, AT4G04692, AT5G23027, CPT, AT4G17080, AT5G64855, GALS3, AT5G17233, AT1G73980, PRX52, AT4G04290, AT3G51190, PTAC12, AT1G23580, AT3G27050, GSTU9, AT2G14980, AT3G20555, NET1A,
AT4G12423, AT1G30730, AT4G31740, AT3G02890, AT3G63290, AT3G22560, AT5G28692, AO1, PRA1.B2, AT5G24460, AT2G06166, AT1G62270, RSL1, JAR1, AT1G61093, ARGAH1, NAC061, AT1G62730, MYB41, AT1G23710, AT1G35735, AT3G15980, CHX10, AT3G17160, AT3G01322,
AT5G53900, AT5G24210, AT4G33810, AT3G25013, DOX1, AT2G06045, AT4G25310, AT4G38560, AT1G21528, AT5G22550, SCRL18, QWRF2, AT1G35550, AT4G10510, AT5G22090, CAX3, AT2G22122, AT1G35537, AT3G44035, IPT3, AT4G36130, MIR161, KCS9, AT4G34760, SUMO5,
AT4G03500, ABR1, MKK9, TET17, AT1G11280, B ALPHA, AT3G27270, BRG1, TH9, AT4G39290, PAT1, GLL22, PUT2, DAD1, AT1G72240, AT1G60070, AT4G35263, AT1G30925, AT2G03810, AT1G43290, EBF1, PLL2, UMAMIT9, PUB39, AT5G38310,
AT2G15815, ERF38, Tic20-II, AT5G67350, AT5G04500, AT1G72130, NRPD1B, AT3G60920, PAP16, ATECP31, AT3G07450, ATLP-1, CPA, MYB47, AT4G25920, AT4G06483, MEB2, AT5G03250, AT2G47210, AT1G56085, AT3G29050, AT2G38390, IQD13, AT1G49032, AT1G16550,
AT2G32310, AT2G24240, AT5G62570, AT1G29720, RPS4, AT4G11642, SNC1, AT5G10980, AT3G21050, AT3G21460, AT4G16745, AT4G29281, AT3G18950, AT2G35070, NF-YB12, AT5G61040, AT1G11660, TPS03, AT1G16905, LCR68, KU70, AT2G14870, AT2G37650, MSRB8, CLE2,
AT3G26430, AT5G64735, AT2G35615, AT3G30281, ABCF2, WRKY12, TPPI, ACA4, BGLU14, TT7, UXS4, AT4G07324, AT4G15470, AT1G67820, AT2G37880, LOV1, sks14, AT3G15040, PRA1.B3, AT2G32235, CKS, CYSD2, AT4G22650, AT4G01505, CAM2,
ISA1, ATH9, AT1G48170, AT5G42140, AT3G06970, AT4G18450, AT1G67580, LEJ2, WOX12, AT2G19980, CYP71A21, AT4G36080, CYP709B3, SEC6, AT4G35270, AT1G55260, AT5G28830, RCD1, AT5G53070, AT3G45160, NAC100, CRF3, SCAMP3, PLL4, AT1G33350,
AT1G64405, CSLB04, AT2G07687, AT2G06750, LARP6c, RR10, AT5G36080, AGO5, AT4G04972, MYB122, PAP6, AT2G34280, GPAT3, AT4G12290, AT3G14431, AT3G57780, AT5G18600, NANA, NUP1, AT3G50120, SAHH2, AT5G52050, EXPA9, AT1G16570, AT5G62623,
LECRKA4.3, TCP-1, AT5G47590, MAC3A, AT2G07806, AT2G03955, AT1G29000, AT2G41000, HAP2, AT5G19170, AT5G09760, AT3G22800, AT2G31005, PAB6, AT1G29740, PUX5, AT4G10820, AT4G36180, WRKY55, CLPP6, AT4G26940, MPK9, Hsp70b, AT2G35570, AT1G12244,
AT2G16890, AT2G36680, AT1G01540, TBL12, BGAL12, AT1G69140, AT5G44470, AT4G17370, RecQl3, WAKL10, AT4G09130, PTF1, MBD5, AT1G64250, ABCI14, AT4G28360, HA11, AT3G32310, AT3G42740, ATOEP16-4, AT2G34510, JAG, RING, PDE312, EDA30,
AT5G33000, NRPB3, AT3G17350, RABE1b, RACK1C_AT, AT5G13210, AT3G50400, PLAT1, AT5G34841, CIPK22, AT5G40250, AT1G29100, AT1G49230, AT4G32360, FXG1, AT1G01305, AT3G32047, AT3G19895, AT5G56480, TRXF1, CLE40, AT3G21965, DIS2, AT3G23955, AT5G28210,
RIC3, GG1, TIL2, AT4G15660, UVR8, MAKR3, EER4, MAPKKK5, LRB1, AT3G50640, BOP2, PKS4, YUC6, AT1G05205, AT1G63600, Mfl1, AT5G20840, AT3G09505, CAX5, CNGC15, AT5G49100, BRU6, FBH4, AT5G52882, RABG3E,
AT5G28662, AT4G15755, AT5G03620, GLDH, ETC1, AT5G20740, AT1G10020, AT5G09270, MAPKKK13, GRF5, ZIP8, AT3G52550, AT1G19480, SDP6, ATPXG2, GATL6, AT3G42360, AT1G61260, NAC010, RE2, bZIP4, LPP4, AT3G12440, AT1G61970, AT1G31030,
AT4G27720, CB5-D, AT2G36550, BRCC36A, AT1G55700, AT1G56420, AT4G02940, RLP29, NAC023, AT1G02813, AT4G00124, SDG16, CYCP4;1, B70, SWEET8, AT1G65090, LBD39, RLP9, AP1, AT4G26190, AT3G53950, AT1G68350, AT3G47630, AT3G45252, AT1G32045,
AT4G13050, AT2G04220, AT3G55700, AT3G10114, AT3G17060, AT1G51810, AT1G50470, CYP71A22, AT2G03240, HPL1, AT2G43150, AT1G06790, AT5G38200, AT3G47965, AT4G19140, AT3G44970, BXL3, PDF1.4, AT3G20975, SBT1.3, AT5G38230, EIN2, AT2G43500, TON1B, AT1G60160,
CRR4, AT3G25725, AT1G31355, AT2G28660, AT2G23171, GT72B1, AT1G55340, AT4G04140, AT4G09450, AT4G31875, AT1G36622, AT3G05858, AT5G62280, TO2, TRM4, AT2G18969, AT2G38240, AT4G28160, CKL2, AT3G60965, AT4G07970, AT4G10320, AT1G68470, MTPB1, AT5G14130,
MAF4, CH1, HAP8, EMB3010, AT2G43480, AT1G56320, AT5G19880, ASL1, FKBP15-1, AT1G21680, ROXY1, AT5G01542, CYP96A2, BCAT-1, AT5G37442, AT1G03320, AT2G13150, NCS1, AT4G26390, BHLH101, AT5G11760, AT5G40920, AT1G43722, AT1G06090, MYB16,
AT5G04210, AT4G36170, AT5G45650, AT5G49370, EXPA12, AT5G49130, AT2G42750, AT2G40290, AT1G63850, AT1G07270, RBP47B, AT3G60520, AT5G02060, AT5G42730, KCS6, AT5G32600, HB24, AT3G62840, SS3, APRL6, AT1G07728, AT2G23321, NRT2.3, PAI3, AT1G20690,
AT1G15430, HB-8, AT1G33925, PHYB, AT2G33630, AT2G42560, AT1G47530, AT4G18372, LEA, AT1G31040, IRX12, AT5G63087, AT1G24485, AT4G31350, BGLU28, BT5, CP5, GH9B1, MIR398b, AT5G59000, PDIL5-1, BPC1, AT5G01732, AT3G62280, MP,
APG7, AT3G18779, AT5G06270, AT5G37485, AT5G06670, AT1G03830, AT5G55560, PG1, SWEET17, AT3G58130, AT5G52810, ACLA-1, AT5G64100, HWS, AT2G35050, AT4G33960, CCS52A2, mtHsc70-1, AT4G36590, NAC057, AT4G16008, GLA1, AT4G40040, ACDO1, AT1G75510,
AT5G45180, AT2G21960, AT1G49460, AT5G41800, MCT1, AT2G16365, AT2G18110, AT5G58900, AT1G77270, AT5G27870, AT1G72141, AT4G14610, AT1G20750, AT4G01090, LUL3, AGD2, SMZ, AT3G03150, ATBFRUCT1, NST1, AT3G21470, AT2G43450, AT3G12840, AT3G13980, AT1G62500,
AT4G00300, HB21, bZIP7, GDU3, AT3G18180, AT3G22750, UGT71C4, AT2G23060, AT5G18460, ftsh3, NUDT22, MPK19, EXPA17, AT5G19050, BSK2, AT2G19650, AT3G21770, AT1G36060, GAMMA-H2AX, AT5G16230, AT4G29200, BIGYIN, AT3G25590, WRKY62, ALB3,
AT4G06637, GIP1, MIR167a, AT1G05577, AT5G37920, AT4G26120, scpl38, AT2G31700, PFK2, AT1G75570, AT1G77122, AT5G39920, AT5G23700, AT5G14035, RR13, AT5G18420, CYP714A1, HDG9, AT1G16480, BIP1, AT2G34357, AT1G75000, SULTR1;2, HSFA6B, LHB1B1,
AT1G25530, AT5G13200, MCC1, AT1G48780, LTL1, AT1G40470, AT5G19640, AT3G14920, SMAP1, AT3G01311, BIK1, AT2G40460, AT3G14240, AT3G50150, AT5G24390, AT1G51840, AT1G44180, PMH1, AT4G26055, URO, AT5G41280, AT5G06260, AT2G35170, PDIL5-3, AT1G32420,
AT5G57150, AT5G42720, AT1G71810, AGC1.5, AT2G24285, AT1G14240, AT2G01913, ASG4, PRE5, AT5G45530, AT2G16380, RHD2, AT1G53640, MYB70, AT5G04690, AT3G53250, ABCC14, TADA, AT1G76480, AT3G13990, AT1G78910, SAG29, AT4G28811, AT1G64540, EML4,
AT1G63300, MEE39, AT4G20800, AT1G72230, SK 11, AT4G34170, AT1G78040, AT2G34610, AT3G50710, RR2, AT1G73210, HAM1, PLC1, AT4G13720, AT2G36950, AT1G03022, AT4G17200, AT1G72140, HIR1, VND1, TIFY7, AT2G15000, AT2G24580, AT1G22060, AT3G10912,
AT1G06100, p24delta5, AT4G21970, ADS2, AT3G07270, AT3G16510, AT1G02660, AT2G24510, AT5G55780, TPR14, AT1G26916, AT1G65820, AT2G30060, AT1G23205, FBH3, FRO1, TRFL5, AT3G03960, STY46, AT5G40910, YAB2, GGPS6, AT5G26250, AT5G44255, AT4G36850,
CBL, AT5G21970, AT4G37180, AT4G06597, AT5G38250, AT3G53190, AT1G36890, AT1G21490, AT3G29420, AT5G51300, TEL1, LEW3, AAP1, ECIP1, TTR1, AT3G26742, AT1G21550, ABCB2, WRKY42, GATL3, AT5G39000, AT4G29930, Nek7, RCAR1, AT2G38520,
AT1G68552, AT1G75730, AT3G52500, AT4G02300, AT5G22470, AT4G24200, ABCC5, ARG1, AT4G16748, AT1G62835, CLE11, AT5G02385, PGP1, PARP1, FRO3, AT1G77765, AT2G39490, AMT1;3, AT2G20625, ZAT7, GIS, AT5G64250, TCP9, AT1G68400, AT2G18860,
AT4G09870, FNR2, Phox4, RDUF1, GYRB1, AT3G48298, CPK2, AT1G19290, AT4G00560, AT4G22505, AT3G45070, AT1G69680, AT3G51057, GIP2, SGT, AT1G26140, AT2G17960, AT3G55780, ISA3, AT1G31983, AT1G22651, AT5G04860, AT1G11920, AT4G26630, CDKB2;1,
3xHMG-box1, MEE29, AT5G63180, AT3G14280, SUS5, CRK41, AT3G32904, AT5G54150, AT4G22066, GAE5, TEM1, COX6B, SBP3, BGLU7, AT3G22436, CHX6A, SOM, AT5G45095, EMB2756, AT2G37420, P4H13, AT4G19430, GulLO3, AT3G10260, AT2G16660,
AT5G34810, EMB3123, AT2G25130, CIPK5, GLIP2, AT4G10070, AT3G57830, AT2G18150, AT2G06570, AT5G58820, AT1G28570, AT2G46915, AT2G30310, CRR42, AT5G12880, AT2G17064, BG1, XTH31, AT5G50860, EXL7, AT4G35690, AT2G43871, AT1G31690, AT4G36610, AT3G56880,
AT4G22320, AT5G60010, AT1G26320, AT5G17070, AT1G44120, AT1G34200, CYP83B1, AT2G20080, AT1G76580, AT3G51940, AT4G12432, TAR1, CYP71B25, AT3G62820, YUC11, AT4G10895, AT2G06690, INDH, AT1G56710, AT2G22320, AT4G17453, AT4G39270, GATA9, NAP5, Cand6,
AT3G62950, AT1G32530, AT3G50610, NAC3, CENP-C, NAC015, AT1G15610, HON4, AT1G71700, AT4G31320, CRR21, AT1G47497, PGM2, AT2G05820, NDA2, AT3G58450, AT2G32380, AAE11, AT5G19270, ABCB6, AT1G04778, AT1G75580, LBD13, AT1G36320, ROPGAP3,
GPT1, AT1G20520, CHX11, TAA1, AT3G15970, AT5G37530, AT2G03560, LOG1, ORP4A, AT2G11970, AT2G27700, CYP715A1, AT5G24200, AT5G65650, PUM12, RABH1a, LYM2, AT4G38225, AT3G12410, ZW18, TAF11, AT3G47190, AT4G15700, AT2G31620, FAF4,
CYP71B28, HAT3, SD2-5, AT3G59850, AT3G01490, BAP1, IAA15, AT4G23432, PLA-I{beta]2, AT3G13433, AT1G02110, LCR67, FIB4, AT4G10507, CRF10, AT4G13710, AT5G67290, TBL16, AT1G66553, AT5G05050, PYL3, MIR417, AT3G42590, LACS2, AT2G23067,
AT4G08970, AGL79, SBT4.13, UGT84A1, AT4G02340, AT4G22770, CalS7, AT1G19380, AT3G30416, FEZ, AT1G36570, UNE12, ERD5, AT3G06410, AT1G78030, AT4G22240, AT5G47180, TED3, AT5G61170, AT5G07040, AT2G24750, AT2G35450, AT1G55950, AT1G22800, AT5G21100,
CRK34, PRP3, PDE135, PR5K, AT2G33280, AT3G11825, AGT2, CYP705A4, AT4G02170, PHYD, AT1G77090, DCL1, AT4G27900, AT3G28153, CYP71A25, AT5G46820, MAKR2, UGT74F2, AT5G38380, AT5G33075, CCR1, AT4G04130, FLR1, AT3G45220, AT4G09560,
NEK4, RALFL34, AT5G34820, AT1G79120, AT4G17660, AT1G68140, AT1G29680, A/N-InvB, AT5G17760, AT4G33400, PIN1, KCO3, AT3G54804, AT4G22620, AT3G26483, BET10, AT4G07523, AT5G01750, AT2G23149, AT2G23450, AT3G47180, AT1G04280, AT5G01849, AT4G23540, VEL1,
AT4G24780, AT2G19850, PP2A-2, PROPEP6, SEP1, AHP4, AT3G51870, NAP57, ADPG1, AGL8, AT5G40590, AT1G76878, ACR4, AT4G27560, AT3G05610, GCP4, ASY2, AT2G07510, AT1G28630, AT1G23510, MLO1, AT3G17050, AT5G38212, AT4G16165, AT1G30340,
AT1G63140, AT3G57540, CIPK9, AT1G56640, SUF4, PGGT-I, SHV2, MIR168b, AT1G35760, AT5G18590, GR, AT1G54870, NRAMP4, AT1G21651, AT4G23870, RPN10, RHS14, AT1G12450, AT5G60000, AT3G17070, AT2G05765, AT1G17360, AT5G45910, ZF1, SYP71,
AT3G21570, AT1G32020, PAP1, AT5G39790, AT5G04840, AT5G46720, ESM1, AT2G45161, AT2G16790, AT5G27810, AT5G19680, AT1G14345, ICL, ACA7, AT4G18282, BUD2, AT1G42600, LAC5, AT2G21990, CYP96A15, BBX13, pEARLI4, MIR319b, RGTA1, AT4G16430,
AT1G61830, CYP707A1, MEE55, EBS1, AGL66, AT3G23633, BR6OX2, AT3G43450, HAP6, ECT8, AT3G12965, RR18, AT4G12490, sks16, AT5G03310, CLV3, STP14, AT3G20300, AT1G49750, LSH4, AT3G48980, AT3G17570, LACS4, AT2G40440, WRKY4,
RAPTOR2, GASA1, AT5G57535, HB-3, AT4G40011, AT5G03120, AT1G05805, AT5G49580, RBP47C, AT4G28840, AT2G28810, TRM28, RLF, AT2G13350, AT5G45450, AT2G41130, PLAT3, AT1G16510, CDG1, CJD1, AT3G02910, MIR169n, BXL2, AT5G16470, AT5G39090,
AT4G26675, AT2G05700, MIR167b, scpl30, MAP65-7, CRF6, AT5G26690, AT5G67140, AT1G33380, AT1G45165, AT1G50510, AT5G55290, AT3G10760, AT3G43760, AT2G17442, AT1G26190, AT5G02090, AT5G52580, SYP121, AT1G68390, COP13, AT5G54300, AT3G49070, BIN2, WRKY31,
TSB1, AT5G67050, GPX7, PHO1;H1, AT2G32795, AT1G70740, AT4G04120, AT2G44030, AT1G63870, AT2G03270, GS1, AT1G51410, AGL20, AT4G26470, CYP72C1, AT1G50750, DSPTP1, CYCD3;2, AT5G51740, SUS4, AT3G02060, AT2G14370, RKL1, AT3G48235, AT1G13310,
AT4G32870, AT3G61280, AT1G49220, AT3G32980, MIR162b, MKK10, AT3G05160, AT3G12835, RAPTOR1, AT3G16280, AT1G50380, AT3G13898, AT3G51990, AT5G66180, OZF2, THH1, HB17, FAB1C, AT3G42710, AT5G49420, AT5G14890, AT2G37440, AT3G11385, AT5G06660, TPS02,
NLA, AT1G11930, MNP, AT1G49350, AT1G69760, AT4G26400, IRX14-L, NRT2.2, AT2G18570, AT5G45350, MIR159a, IAA7, DAZ2, SNRK2.2, PUP17, AT5G54700, AT4G16810, AT3G60540, AT3G20360, AT5G48110, ESP, AT1G68700, BBX26, IPT7, Pnsl5,
AT5G11900, CIPK12, AT1G49450, AT4G23740, AT1G65483, AT3G59240, AT3G02290, ESL1, SRF5, AT1G26773, PUX3, HA3, AT1G15200, AT2G42670, AT5G25820, AT5G53050, AT5G55507, SDG29, ABCC6, AT3G30122, RPB5E, AT4G22485, AT2G30760, AT5G28760, AT3G28915,
CPL3, AT1G45230, AT3G16432, BGLU11, AT1G66810, LSH10, AT3G42850, AT1G12660, SYP72, PMR5, AT2G01275, AT4G09430, AT1G06980, AHL22, AT3G44605, EBF2, LBD2, AT2G43310, ROS4, AT2G36030, AT1G03730, OBP1, AT3G43510, AT1G73850, ARI6,
VSR4, AT1G68980, AT5G28642, AT1G34030, NADK1, MES4, AT5G22860, TT8, AT2G33350, AT1G05660, TPS11, AT3G49051, AT4G10140, GSTF2, PFA-DSP1, AT1G33840, BGLU47, AT2G32710, OLEO1, AT1G29290, AT3G56770, AT4G16560, AT1G14600, AT5G35732, IPT5,
AT3G46260, AT3G47380, AT1G04090, GT18, RUS2, AT1G78830, BOR1, AT5G37960, AUF1, AT1G80640, PUCHI, AT1G47465, AT2G43860, AT3G46901, AT3G07260, AT5G18160, GLX2-4, AT3G25990, ILR2, AT4G29240, CKX7, AT2G12400, AT3G46382, AT3G61700, CAT6,
AT1G07850, AT4G21895, AT1G14210, AT2G43880, SLAH2, HYD1, ASG2, AT3G43230, AVP1, FACT, AT1G51160, AT1G49570, POR C, AT4G14200, AT2G44290, AT5G57126, AT3G21650, AT2G17280, GTR2, AT1G14040, AT5G51930, MYB72, ATSYTF, AT2G04845, PR5,
AT5G59350, AT5G26260, CRF4, AT3G24517, AT5G45950, AT4G27875, AT5G60570, EMB3136, AT5G65380, COPT3, AT1G22030, ALL1, AT3G43359, AT3G06590, AT3G29034, AT1G61660, LECRKA4.1, SETH5, AT3G09030, AT3G29120, ERF11, MAPKKK19, AT5G54000, AT2G28680, SUVR2,
BFT, AT1G66930, AT1G12667, AT1G67590, AT2G36040, RALFL19, AT3G27330, AT3G15960, AT5G52450, AT2G27160, AT4G32470, AT1G14250, FRA8, HB40, BIP2, CNX5, AT1G25500, CDPK19, RPP4, AT2G41550, GL2, LEA7, MDAR1, CYP705A3, ERD1,
NCED4, ELI3-2, TIM44-2, MSH6, AGP10, AT4G00780, DRP5A, AT2G26920, AT2G44995, PIRL6, CYP81D1, PHS1, AT1G73440, TPR9, KCS19, AT5G27920, AT5G01870, AT1G63410, AT4G16765, KNAT5, AT5G41120, AT3G21900, AT4G39280, AT1G54575, HA4,
AT5G24593, AT3G53470, AT5G65990, AT1G67148, AT1G35535, APL, AT1G15330, MYB9, AT1G51980, BIOF, XTH14, EXO70F1, AT5G18661, AT4G33945, DR4, PHT1;1, LBD20, CAB1, AT2G32220, CYP97A3, AT2G25790, GA3OX1, FQR1, WRKY71, AT1G17410,
AT5G27760, AT3G18360, AT2G14910, RS40, AT2G25482, AT1G33500, AT1G56500, RARE1, EXO70H7, AT4G05632, LHCB4.1, AT4G22660, AT5G17980, LAP2, HSFA7A, NEK3, AT1G05240, AT1G01130, AT1G13230, AT3G53140, AT5G20940, MIR390a, APL3, AT5G54040, EXT3,
CRK20, BAT1, SOS2, HSF3, GUS3, AT2G07699, HB-7, AT1G76910, AT3G60270, AT4G31980, OEP80, MYB90, AT4G15740, RPS10, JMJ18, MTHFR1, PNG1, CCR2, AT4G03912, AT3G11680, BGAL14, AT3G04170, AT1G77750, PTAC16, AT3G28295,
AT2G28960, AT1G29965, AT2G27280, ML2, AT4G35510, AT3G28790, ENODL4, AT4G09690, AT5G46600, AT3G04760, AT4G30975, AT5G49040, AT3G05685, AT3G58570, AT4G16770, ATE1, CAT2, AT4G08460, GASA2, AT1G01630, AT5G50060, AT1G13448, AT5G51950, AT4G07525, AT4G36090,
TLP-3, AT1G04030, MYA2, AAP4, JAL33, AT5G09940, AT5G12190, NAP1;4, RTFL18, AT1G22910, ERF4, AT5G57170, GLR3.5, AT2G27420, AT5G57060, PRP4, AT4G37860, TAF11b, AT1G44830, AT4G39700, AT3G57700, AT1G47350, MRB1, AT1G22460, YLS2,
AT3G51360, TRFL9, AT1G36840, ACBP5, SDR2, CYP707A3, AT5G35935, PLL5, AT1G10390, MYB52, AT1G55964, PKP-ALPHA, TBL32, GTR1, AT2G29830, ULT1, cPT5, AT3G14395, AT5G63085, AT3G33572, RCK, EXPA7, IYO, AT2G42140, AT2G30000,
AT4G00990, tny, AT3G13594, AT3G46430, AIL6, AT5G56390, STT3B, TCP5, DFR, HR3, GRP14, AT3G57850, AT3G57980, AT5G02850, ATARCA, AT4G02820, AT5G56990, AT4G04545, GRP5, CPK6, KCS8, AT4G38860, Phox3, MIR319a, GLR2.8,
LOG4, AT5G60260, AT2G41710, ETR2, CML38, AT5G36160, AT2G14380, AT4G08880, AT1G63340, GASA6, CUC3, DCL2, STP1, MC4, AT2G10589, ATL9, AT5G39240, AT1G73875, AT3G08840, PP2C52, UMAMIT34, AT5G37476, DOGT1, SWEET16, AT1G31050,
PCL1, AT1G45180, AT5G56370, AT3G14220, AT5G39880, AT2G48030, AT3G22968, AT1G67410, AT3G46850, TTL1, AT4G38870, OPR1, ACA8, AT5G02140, AT2G28780, RKD3, AT1G80440, TSD2, LSH8, AT2G45040, AT3G04050, ARR15, PERK7, AT2G10800, AT3G62735,
AT2G44380, MLO3, RTFL20, PMT5, AT2G26865, AT4G17670, ATS3, AT4G22960, AT1G04590, AT5G67170, DRM3, AT3G46300, AT5G33439, CNX1, AT1G72760, SCAR4, AT5G10150, MYB50, AT3G07010, AT5G32619, AT4G17390, AT2G02835, AT1G76240, AT4G03876, ABCG25,
AT1G61090, DMP2, TOPII, FBS3, AT1G26720, AT5G43870, AT1G56620, AT4G06700, EMB2773, AT5G56310, MIR397b, FDH, AT3G61610, KAC1, AT4G30570, AT5G45210, SEP3, AT4G04690, COL4, GLYR1, AT4G30400, AT1G31080, GH3.9, AT5G22560, RBOHB

Transcription factor: SPL1 (AT2G47070)
